# D-threo-aldose 1-dehydrogenase activity

Organism: Mus musculus
Source: Gene Ontology annotations
Aspect: molecular function
Evidence codes: IEA electronic annotation; ISO sequence orthology; ISS sequence or structural similarity

Catalysis of the reaction: a D-threo-aldose + NAD+ = a D-threo-aldono-1,5-lactone + NADH.

Genes annotated directly (1):
- Hsd17b14 (hydroxysteroid (17-beta) dehydrogenase 14): enables, IEA; ISS; ISO

Identifier: GO:0047834
Parent terms: is a oxidoreductase activity, acting on the CH-OH group of donors, NAD or NADP as acceptor
